Relations of Homo sapiens SERTAD1 in curated interaction databases, through Pathway Commons

SERTAD1 interacts with ADCY1 (BioGRID) [PMID 28656888]; AIRIM (IntAct/BioGRID) [PMID 32296183]; ASB8 (BioGRID) [PMID 21988832]; ATG12 (IntAct/BioGRID) [PMID 32296183]; ATXN7L3 (IntAct/BioGRID/HPRD) [PMID 16713569]; BANF2 (IntAct/BioGRID) [PMID 32296183]; CCND2 (BioGRID/HPRD) [PMID 15065884]; CDK4 (BioGRID/HPRD) [PMID 10580009, 15065884]; CDKN2A (BioGRID/HPRD) [PMID 10580009, 15065884]; CHAF1A (IntAct/BioGRID) [PMID 32296183]; CHURC1 (IntAct/BioGRID) [PMID 20211142]; CIB3 (IntAct/BioGRID) [PMID 25416956, 32296183]; CINP (IntAct/BioGRID) [PMID 32296183]; CKS1B (IntAct/BioGRID) [PMID 32296183]; COPB1 (BioGRID) [PMID 21988832]; CREBBP (BioGRID/HPRD) [PMID 12736710]; DDX39A (BioGRID) [PMID 32393512]; DENND4A (IntAct/BioGRID) [PMID 20211142]; EGLN3 (IntAct/BioGRID) [PMID 25416956]; ELOC (IntAct/BioGRID) [PMID 20211142]; EP300 (BioGRID) [PMID 21988832]; FAAP20 (IntAct/BioGRID) [PMID 32296183]; FAH (IntAct/BioGRID) [PMID 25416956]; FNDC11 (IntAct/BioGRID) [PMID 32296183]; FXR1 (IntAct/BioGRID) [PMID 21653829].
SERTAD1 interacts with GALT (BioGRID) [PMID 33961781]; GLYCTK (IntAct/BioGRID) [PMID 32296183]; HIVEP1 (BioGRID) [PMID 21988832]; HNRNPU (IntAct/BioGRID) [PMID 30021884]; HSPB1 (IntAct/BioGRID) [PMID 21988832]; HTT (IntAct) [PMID 32814053]; IGF1R (BioGRID) [PMID 35710446]; KAT14 (IntAct) [PMID 32296183]; KAT2B (BioGRID) [PMID 17141982]; KLC4 (IntAct/BioGRID) [PMID 32296183]; KLHL42 (IntAct/BioGRID/HPRD) [PMID 16189514, 32296183]; LHPP (BioGRID) [PMID 33961781]; MAX (BIND) [PMID 12808131]; MMAB (BioGRID) [PMID 33961781]; MVP (BioGRID) [PMID 24722188]; MYC (BIND) [PMID 12808131]; NEDD4 (BioGRID) [PMID 28666866, 35710446]; P4HA3 (IntAct/BioGRID) [PMID 25416956]; PATE1 (IntAct/BioGRID) [PMID 25416956]; PBX4 (IntAct/BioGRID) [PMID 32296183]; PICK1 (IntAct/BioGRID) [PMID 32296183]; PIH1D2 (IntAct/BioGRID) [PMID 32296183]; PLG (IntAct) [PMID 21911467]; POT1 (BioGRID) [PMID 21988832]; PPP2CA (BioGRID) [PMID 33961781].
SERTAD1 interacts with PPP2R1A (BioGRID) [PMID 23443559]; PPP2R1B (BioGRID) [PMID 33961781]; PPP2R2A (BioGRID) [PMID 33961781]; PPP2R2D (BioGRID) [PMID 33961781]; PRDM4 (IntAct/BioGRID) [PMID 20211142]; PRPF18 (IntAct) [PMID 32296183]; PSMD10 (BioGRID) [PMID 33961781]; PSORS1C2 (IntAct/BioGRID) [PMID 32296183]; RBX1 (BioGRID) [PMID 21988832]; RCHY1 (IntAct/BioGRID) [PMID 21988832]; RHOB (IntAct) [PMID 19637314]; ROPN1 (IntAct/BioGRID) [PMID 25416956]; SEC14L4 (IntAct/BioGRID) [PMID 32296183]; SETD7 (IntAct/BioGRID) [PMID 21988832]; SFI1 (BioGRID) [PMID 25416956]; SMAD3 (IntAct/BioGRID) [PMID 21988832]; SPEN (BioGRID) [PMID 21988832]; SSX7 (IntAct/BioGRID) [PMID 32296183]; STAT5B (BioGRID) [PMID 21988832]; SUPT7L (BioGRID) [PMID 17141982]; TAF1 (BIND) [PMID 12808131]; TGM2 (BioGRID) [PMID 21988832]; TLR4 (BioGRID) [PMID 21988832]; TPK1 (BioGRID) [PMID 33961781]; TPMT (BioGRID) [PMID 33961781].
SERTAD1 interacts with TRIM28 (BioGRID) [PMID 17141982]; TSC1 (IntAct/BioGRID) [PMID 21653829]; XIAP (BioGRID) [PMID 19176394, 25691055, 28656888]; ZNF410 (IntAct/BioGRID) [PMID 25416956, 32296183].
SERTAD1 is in a complex with CCND2 (CORUM) [PMID 15065884]; CDK4 (CORUM) [PMID 15065884].